Disease: congenital nystagmus 1
Species: Homo sapiens
Database: Rat Genome Database disease ontology annotations
Description: A congenital nystagmus that has material basis in mutation in the FRMD7 gene (FERM domain-containing-7) on chromosome Xq26.
Identifier: DOID:0111790
Synonyms: congenital motor nystagmus; congenital motor nystagmus 1; FRMD7-related condition; FRMD7-RELATED DISORDERS; FRMD7-related infantile nystagmus; NYS1
Parent terms: is a X-linked recessive disease; is a congenital nystagmus
Evidence codes: EXP inferred from experiment; IAGP association of genotype and phenotype; ISS sequence or structural similarity

Genes annotated directly (1):
- FRMD7 (FERM domain containing 7): EXP from CTD PMID:19892780; IAGP from ClinVar; IAGP from OMIM; 8 more
